GO term: positive regulation of protein localization to early endosome
Species: Canis lupus familiaris
Database: Gene Ontology annotations
Description: Any process that activates or increases the frequency, rate or extent of protein localization to early endosome.
Identifier: GO:1902966
Synonyms: positive regulation of protein localisation in early endosome; positive regulation of protein localisation to early endosome; positive regulation of protein localization in early endosome; up regulation of protein localisation in early endosome; up regulation of protein localisation to early endosome; up regulation of protein localization in early endosome
Parent terms: is a regulation of protein localization to early endosome; is a positive regulation of protein localization to endosome
Regulates: positively regulates protein localization to early endosome
Aspect: biological process
Evidence codes: IBA biological aspect of ancestor; IEA electronic annotation

Genes annotated directly (6):
- DTX3L (deltex E3 ubiquitin ligase 3L): involved in, IEA
- EGF (epidermal growth factor): involved in, IEA
- EZR (ezrin): involved in, IBA; IEA
- NF2 (NF2, moesin-ezrin-radixin like (MERLIN) tumor suppressor): involved in, IBA
- RDX (radixin): involved in, IBA; IEA
- SORL1 (sortilin related receptor 1): involved in, IEA
